Organism: Gallus gallus
Source: Gene Ontology annotations
Aspect: molecular function
Evidence codes: IBA biological aspect of ancestor; IEA electronic annotation

Genes annotated directly (3):
- GNS (glucosamine (N-acetyl)-6-sulfatase): enables, IEA; IBA
- SULF1 (sulfatase 1): enables, IBA; IEA
- SULF2 (sulfatase 2): enables, IBA; IEA

GO term: N-acetylglucosamine-6-sulfatase activity
Catalysis of the hydrolysis of the 6-sulfate group of the N-acetyl-D-glucosamine 6-sulfate units of heparan sulfate and keratan sulfate.
Identifier: GO:0008449
Synonyms: N-acetylglucosamine-6-sulphatase activity
Parent terms: is a sulfuric ester hydrolase activity
